# G-protein coupled receptor binding (GO:0001664)

Organism: Caenorhabditis elegans
Source: WormEnrichr library GO Molecular Function GeneRIF Predicted zscore
Set type: genes predicted for the term from their co-expression with genes already linked to it

Genes (200):
F54G2.1, unc-58, tax-6, scd-2, tpa-1, npr-7, rimb-1, cpx-2, pde-3, rpy-1, rgs-6, pde-1, F20A1.4, glb-25, drn-1, tbc-8, egl-3, rab-3, dop-5, unc-80, dop-2, unc-25, dmsr-8, ubc-21, gbb-2,
twk-17, cpna-4, qui-1, egl-21, snt-1, rga-6, pdf-1, F32B5.7, pde-4, pdfr-1, seb-3, unc-103, marc-5, npr-10, jnk-1, nep-21, glb-23, mpz-1, npr-16, fbxa-152, kvs-3, frpr-18, glr-3, avr-14, unc-13,
nep-26, cah-6, nrsn-1, nssp-70, ilcr-1, ckr-1, nanp-1, egl-8, sta-1, sipa-1, glb-24, cal-4, F10E7.9, glc-3, DH11.5, cdka-1, H10E21.5, mfsd-6, flp-1, egl-47, unc-9, nlp-13, cest-19, sul-2, gpa-3,
zig-5, tom-1, pll-1, lgc-58, exp-2, jip-1, unc-31, T28D6.5, shl-1, clip-1, cho-1, gbb-1, mec-1, rbf-1, lgc-39, ZK721.3, lgc-57, C03H5.6, tag-180, mgl-3, unc-18, madd-4, frpr-9, tbc-16, dgk-3,
lgc-50, eat-4, kcnl-2, gar-2, dyn-1, klu-1, R10F2.5, lgc-56, kcc-2, egl-2, twk-2, T12A7.2, dmsr-1, gpa-7, ncx-4, plc-1, crf-1, ZC581.9, daf-37, tyra-3, nrx-1, amt-3, unc-79, snt-3, olrn-1,
unc-2, prhg-1, nlp-14, xbx-5, gnrr-4, F21D12.3, unc-77, acy-2, clh-2, nlp-8, lgc-46, K09E9.4, aexr-3, kin-1, F19C6.3, egl-36, gpcp-1, unc-10, trp-1, lev-10, dmsr-5, lgc-30, snt-4, unc-104, slo-2,
cha-1, H01G02.3, flp-18, sue-1, arrd-6, gar-1, klu-2, Y53F4B.12, flp-9, F28E10.1, unc-1, unc-7, ida-1, mgl-2, pghm-1, ptl-1, abts-3, glr-5, ssr-2, cab-1, F54C9.7, ubc-17, F20D6.8, unc-41, ckr-2,
T07F12.4, trk-1, pitp-1, kcnl-1, npr-2, nhr-157, nlp-18, srsy-2, dgk-1, nca-2, npr-18, trp-2, VM106R.1, dop-1, npr-3, W05H12.1, dgk-5, sbt-1, daf-5, nep-11, cpna-5, nssp-61, frm-8, aat-5, unc-17
